Transcription factor: PAX8 (paired box 8)
Species: Homo sapiens
Database: ChEA3 tissue library, breast
Content: genes co-expressed with the factor in samples of this tissue

Co-expressed genes (300):
TRIM71, MTNR1A, ITM2C, HOXA10, PDPN, HMGA2, BASP1P1, COL26A1, RP13-644M16.5, PLS3, DAPK1, TRPC6, POU3F3, FGF18, MFHAS1, ARSL, HKDC1, TNNC1, SOX17, ALDH1A1, SPRY2, PAX2, CDH17, SEMA3D, MSX1,
RHEX, SLC12A3, TCEAL9, HNF1B, VLDLR, ADGRL2, NUAK1, RP11-53M11.5, KIRREL1, EYA4, HS6ST1, LIPG, BCAT1, PRSS35, GLIS3, RCC2P6, MYH10, RP11-11A9.1, IGF2BP2, PNMA8A, CDCA7, PLBD1, MGAT3, LGR4, HOXA9,
GNAI1, AP1S2, MMP24, RP11-807H22.5, ID4, SALL1, KLHL14, FZD5, MAL, AC007326.9, ID3, HOXA10-HOXA9, DAB1, RP11-501C14.7, ASRGL1, RPSAP70, MOXD1, NUS1P2, HDAC9, LARP6, ANK1, USP44, PRRX2, DBIP2, PSAT1,
ANXA4, NHS, LDHB, WDR91, ADAM10, PEG10, LEFTY1, TKT, PITPNM1, CALB1, PREX2, HABP4, TWSG1, ANKRD33B, XXYLT1, ZNF502, RAB40A, CRB2, TMEFF1, MECOM, FAM171A1, ZBTB45P1, CA8, LAMC1, XXBAC-BPG32J3.22,
KISS1R, RPS24P17, CHAF1A, NXN, JAG1, ETV5, BTBD3, SMAD6, GSTP1, GUCA2B, HNRNPA0, INPP1, FIGNL2, WASF1, ITM2B, GUCA2A, EN2, FOXL2, CERS1, ZDHHC8BP, GPX7, BEX2, TES, IGF2BP1, REP15,
NECTIN3, CLDN16, GTSE1, SEPTIN11, FOXE3, CENPV, TTL, ETV4, RIPK2, NETO2, TXNDC12, GATA6, ZAR1, ARHGAP23, TLN2, STX18, PALS2, WWC2, PAQR7, DGCR5, BMP4, MYH16, CKAP4, LYAR, INAVA,
CCDC34, IGF2BP3, HS2ST1, MDK, PURG, TCEAL7, RPF2, CALCRL, PAQR8, CFAP95, ZIC2, RASSF9, COBLL1, TNFRSF21, TPM1, ZBTB45P2, DHFR, PDGFC, ELAVL1, CNNM2, XAGE1B, ITGAV, WDR82, FGF21, GPC3,
TMIE, ARSB, METAP2, POGLUT2, LMNB2, NAB1, LIX1, APLP2, WLS, HMGB1P21, EFNA2, ATP6V1E2, LRP6, MYRF, SPRY4, RP13-644M16.1, LRRC69, SNRNP48, SPRY1, DLX6, FAM133DP, NEURL1, TOX, TIMM22, GPR161,
IL1RAPL1, MESD, SREK1IP1, GULP1, RAB3B, FABP3, PIN4, HOXD1, RBMS1, CDH4, HAVCR1, PABPC4L, MAMSTR, PRICKLE1, RP11-484L7.1, RPUSD2, ING2, CENPBD2P, MINDY2, SLITRK5, WBP4, RP11-290O12.1, BCL9, EVI5, TMSB15B,
LRRC41, ADSL, KHSRP, RP11-324H7.1, CBARP, HMGN1P8, KLF5, CKAP2L, BAG2, RRP1B, RHOQP1, CDCP1, PFAS, CHRNB1, DUSP6, BICD1, DOT1L, RP11-354K4.1, AE000658.30, SKP2, FAM171B, KIF18B, EVA1A, CTH, RPSAP52,
MYO10, CTD-3199J23.6, NUCLEOLIN, GPC4, ATL2, NAA35, NABP1, CWC15, SMO, C12orf75, RPSAP41, ARHGEF10, NR2F2, CATSPERH, MTHFD1L, RAI14, RAB34, ADAM17, BRD7, XPR1, AC133965.1, KHDC3L, RTF1, NEDD4L, ERI1,
RP11-1060J15.5, P3H1, PHLDA1, FOXC1, OGDHL, SHROOM3, RRAGC, CCNJL, SMIM13, EIF5B, LRRC61, CORT, ZBED3, XAGE1A, EIF2S2, SPINDOC, VDAC1P8, MALSU1, CHRNE, GNRH1, AP3D1, BEX5, CTTNBP2, PAEP, COTL1
